Organism: Candida dubliniensis CD36
Source: Gene Ontology annotations
Aspect: molecular function
Evidence codes: IEA electronic annotation

Genes annotated directly (2):
- CD36_05130 (uncharacterized protein): enables, IEA
- CD36_20650 (uncharacterized protein): enables, IEA

GO term: translation release factor activity
Involved in catalyzing the release of a nascent polypeptide chain from a ribosome.
Identifier: GO:0003747
Parent terms: is a translation termination factor activity
